GO term: macropinosome
Species: Gallus gallus
Database: Gene Ontology annotations
Description: A membrane-bounded, uncoated intracellular vesicle formed by the process of macropinocytosis.
Identifier: GO:0044354
Parent terms: is a pinosome
Aspect: cellular component
Evidence codes: IEA electronic annotation

Genes annotated directly: located in, IEA (4):
- ANKFY1 (ankyrin repeat and FYVE domain containing 1)
- RLTPR (RGD motif, leucine rich repeats, tropomodulin domain and proline-rich containing)
- APPL2 (adaptor protein, phosphotyrosine interacting with PH domain and leucine zipper 2)
- CARMIL1 (capping protein regulator and myosin 1 linker 1)
